P-type sodium:potassium-exchanging transporter activity
Homo sapiens, Gene Ontology annotations

Enables the transfer of a solute or solutes from one side of a membrane to the other according to the reaction: ATP + H2O + Na+(in) + K+(out) = ADP + phosphate + Na+(out) + K+(in).

Identifier: GO:0005391
Synonyms: P-type sodium:potassium-exchanging ATPase activity; sodium/potassium-exchanging ATPase activity; sodium/potassium-transporting ATPase activity; sodium:potassium exchanging ATPase activity; sodium:potassium-exchanging ATPase activity
Parent terms: is a P-type sodium transporter activity; is a P-type potassium transmembrane transporter activity
Aspect: molecular function
Evidence codes: EXP inferred from experiment; IDA direct assay; IEA electronic annotation; IGI genetic interaction; IMP mutant phenotype; ISS sequence or structural similarity; NAS non-traceable author statement; TAS traceable author statement

Genes annotated directly (6):
- ATP12A (ATPase H+/K+ transporting non-gastric alpha2 subunit): enables, EXP PMID:11341842; IDA PMID:9774385; IEA
- ATP1A1 (ATPase Na+/K+ transporting subunit alpha 1): enables, IDA PMID:10636900; IGI with UniProtKB:P05027 PMID:18052210; IDA PMID:19542013; TAS PMID:1975705; 2 more
- ATP1A2 (ATPase Na+/K+ transporting subunit alpha 2): enables, IDA PMID:10636900; IMP PMID:12539047; IGI with UniProtKB:P05027 PMID:18052210; IGI with ATP1B1 (occurs in plasma membrane) PMID:18728015; 4 more
- ATP1A3 (ATPase Na+/K+ transporting subunit alpha 3): enables, IDA PMID:10636900; IMP PMID:15260953; NAS PMID:26224839; IDA PMID:36075933; 1 more
- ATP1A4 (ATPase Na+/K+ transporting subunit alpha 4): enables, IGI with ATP1B1, ATP1B3 (occurs in sperm) PMID:16861705; TAS PMID:7809153; IEA; ISS (occurs in sperm; occurs in membrane raft); 1 more
- ATP1B1 (ATPase Na+/K+ transporting subunit beta 1): enables, IDA PMID:19542013; IEA

Complexes and other annotated entities (6):
- Sodium:potassium-exchanging ATPase complex, FXYD1 variant: enables, NAS PMID:21228272
- Sodium:potassium-exchanging ATPase complex, FXYD3 variant: enables, ISS
- Sodium:potassium-exchanging ATPase complex, FXYD4 variant: enables, IDA PMID:21228272
- Sodium:potassium-exchanging ATPase complex, FXYD5 variant: enables, ISS
- Sodium:potassium-exchanging ATPase complex, FXYD6 variant: enables, ISS
- Sodium:potassium-exchanging ATPase complex, FXYD7 variant: enables, ISS
